Transcription factor: ZNF512B (zinc finger protein 512B)
Species: Homo sapiens
Database: ChEA3 tissue library, adipose
Content: genes co-expressed with the factor in samples of this tissue

Co-expressed genes (300):
DGCR2, STRN4, AP3D1, INPPL1, BCAR1, ARSA, SCRIB, FAAP100, FURIN, SLC4A2, PLXNB2, INTS1, ARHGAP39, ADAMTS13, ARHGEF18, CLCN7, ATP13A1, PIGQ, SLC38A10, ZC3H7B, PIP5K1C, NSMF, IDUA, CSNK1G2, FZR1,
MIB2, MOGS, TELO2, OBSL1, TCF3, NDOR1, CEP170B, ZNF579, ATG4B, RTEL1, PLEKHH3, EME2, SMPD4, POLRMT, SLC75A1, DMPK, GNA11, EVI5L, TEKTIP1, SCAF1, KHSRP, FASTK, AP2A1, SLC12A4, PTDSS2,
WIZ, CACTIN, AJM1, BRF1, RAVER1, GPAA1, LRRC14, PIAS4, SCAMP4, MED25, LLGL1, TSC22D4, ZC3H3, CARM1, NISCH, ZNF598, IRF2BP1, FAM234A, DVL2, PRR22, ZNF628, DMWD, MICALL2, PIEZO1, DVL1,
SLC52A2, LRFN4, ZDHHC8, SBF1, FBRS, UPF1, SPHK2, PIK3R2, ABCB8, E4F1, ALG12, HDAC10, ABHD16B, STK11, PPP6R2, CTBP1, RAB40C, SIRT6, PPP6R1, SF3A2, ANAPC2, DAG1, PFKL, OGFR, GBF1,
CAPN10, TMEM184B, CPTP, C1orf159, BTBD2, ZNF768, RBCK1, UBALD1, INTS11, BMP1, SEPTIN5, TRMT61A, GPC1, DAPK3, CHERP, PPP1R37, ZGPAT, ATP13A2, RNF40, TYK2, CLUH, ZNF865, SREBF2, ZNF777, SCAP,
ARHGAP23, LRRC41, KLHL17, FBXL8, TAF6, ARFGAP1, GAK, NELFA, TOLLIP, U2AF2, MLLT1, RP4-583P15.15, PHRF1, VPS9D1, MBD3, SCYL1, AP5Z1, SGSM3, ARHGDIA, NELFB, CUEDC1, PPP5C, CLPTM1, CTDP1, ACAP3,
MAPK12, AXIN1, SMG5, FLII, COQ8B, KDM4B, TRABD, CORO1B, ALDH16A1, RAB11FIP3, LZTR1, MTSS2, DYRK1B, FLYWCH1, SIX5, SYDE1, RABEP2, TAB1, BSG, SDF4, CBX6, MEGF8, RHOT2, PTBP1, TMEM259,
SH3GL1, FAM53A, USP19, SLC27A4, B3GAT3, CHMP1A, BRAT1, LMF1, BAG6, GMEB2, ABHD17A, ADCK5, COL4A2, PTGES2, ACTN4, PKD1, TMEM115, DDA1, TBL3, LRP10, NCDN, GTF3C1, SSBP4, SLC39A13, TMEM129,
AKT1S1, MED24, RABL6, TM9SF1, ZNF282, PANK4, GJD3, GTPBP3, CAPN15, DNAJC11, SPRN, TMEM198, MAPK8IP3, BRICD5, TNFRSF1A, PRKAR1B, GPSM1, WFS1, SLC1A5, ZNF837, LEMD2, ATG9A, PLXNA3, RFNG, PGAP6,
SPINDOC, RHBDD3, ABCA2, MTG2, ADAT3, DNAJC5, ANKRD52, SGTA, RPUSD1, RBM10, ACTN1, DHX30, LMF2, NCLN, LRRC24, MGAT4B, VARS1, SNAPC4, CIC, MAP3K10, AGAP3, CTB-50L17.10, DNAAF5, PSKH1, EVA1B,
SLC66A1, DPH1, PNKP, HIRA, MYPOP, LRRC45, TSC2, FKRP, RP11-1212A22.1, IKBKG, GPR137, LRPAP1, UBTD1, RAB35, SOX12, YIPF2, TMEM201, MINK1, TP53I13, RP11-5A19.5, EDC4, UBE2J2, IGHMBP2, TRAF7, CPSF1,
HGS, ZNF319, RAI1, FBXW9, TAOK2, RUSF1, PUF60, ZNHIT2, GRIN3B, PLCB3, MED22, ZNF517, PRRC2A, EHD1, RBM42, NACC1, MYBBP1A, CDC42EP1, G6PD, ZNF787, MXD4, CNP, ZNF446, SLC22A17, TMUB1
